Juvenile osteoporosis
Homo sapiens, DisGeNET, curated associations

UMLS: C0264080
Class: Disease or Syndrome

Associated genes (4):
- WNT1 (Wnt family member 1): score 0.30; ORPHANET; 1 papers
- COPB2 (coat protein complex I subunit beta 2): score 0.30; GENOMICS_ENGLAND; 0 papers
- DKK1 (dickkopf Wnt signaling pathway inhibitor 1): score 0.30; ORPHANET; 1 papers
- WNT3A (Wnt family member 3A): score 0.30; ORPHANET; 1 papers
